Gene list: HOP92
Species: Homo sapiens
Database: Enrichr library NCI-60 Cancer Cell Lines
Set type: genes highly expressed in a cancer cell line relative to other lines
Resource: http://biogps.org/downloads/

Genes (228):
ADAM17, ADAMTS12, ADARB1, ADGRE1, AGFG2, AGRN, AKR1B1, AMIGO2, ANXA10, AP2A2, AP3S2, ARAP3, ARHGEF17, ASPH, ASXL1, ATP1B1, BBX, BCAM, BCL3, BHLHE40, BLTP1, BLTP2, C1QTNF1, C1R, CAPRIN2,
CBFA2T2, CCL2, CCL5, CCND1, CD14, CD151, CDC42EP4, CDK10, CDKN2B, CEBPD, CFB, CFLAR, CHRNA1, CLASRP, CLEC2B, CLPTM1, CMTM6, CNNM1, COL18A1, COL6A1, COL6A2, CREBL2, CSF1, CTF1, CUL7,
CXCL8, DDX17, DDX60, DHCR7, DMPK, DMWD, DNAJC16, DRAM1, DST, DTNA, EHBP1L1, EIF1, EIF4G3, EML2, ENGASE, EPAS1, EPHA2, ERCC1, ERCC2, F2RL1, FAM13A, FAM149B1, FAM169A, FBXO46, FICD,
FNDC3B, FOS, FOSB, FRZB, G6PD, GAA, GABARAPL1, GALNT1, GARRE1, GGT5, GNE, H3-3B, HEG1, HERC2P3, HPCAL1, HUWE1, ICAM1, IDUA, IER3, IFIT2, IFIT3, IGFBP4, IKBKB, IL6, INSIG2,
IPO8, IRF7, ISYNA1, ITGA3, JCAD, KCNN4, KDM5A, KIAA0319L, KIFC3, LAMP2, LOC728855, LPCAT4, LPIN2, LRFN3, LSS, LTBP3, LTBP4, LTBR, LY6E, MADD, MAGED2, MAP4K4, MARK4, MBTPS1, MECP2,
MEGF8, MEIS3P1, MICALL2, MRC2, MSMO1, N4BP1, NECTIN2, NEO1, NFE2L3, NFKBIA, NINL, NMRK1, NOVA1, NPC2, NPY1R, NRSN2, OASL, PEX6, PHF1, PIEZO1, PIEZO2, PLAT, PLEC, PLEKHG3, PLOD2,
PLSCR4, PLXNB2, PPP1R13L, PRNP, PSENEN, PTGS2, PTPRK, PTPRM, PVR, RAD52, RALBP1, RARRES1, RELA, RFC1, RIGI, RRBP1, RTN2, SAR1A, SDF2, SGSH, SLC15A3, SLC16A3, SLC1A7, SLC25A28, SLC25A37,
SLC2A6, SLC35E2A, SLC38A12, SLC5A3, SLC6A12, SLC75A1, SLC7A10, SLC7A6, SLC9A5, SLCO4A1, SLIT2, SMAD3, SOD2, SQLE, SRSF7, SSPN, STK38L, SULF1, SYMPK, TAPBP, TBC1D5, TBC1D9B, TFPI, TGFB2, THNSL2,
TM4SF1, TM9SF4, TNFAIP6, TNIP1, TNS3, TPBG, TRAM1, TRAPPC6A, TRIM38, TRIM8, TRO, TRPA1, TSPAN6, ULBP2, VASP, VCAM1, VIPR1, VPS13B, WNK1, YES1, YIPF6, ZC3HAV1, ZCCHC24, ZMYM6, ZNF112,
ZNF224, ZNF75D, ZSWIM8
